# ATP-dependent FeS chaperone activity

Organism: Candidozyma auris
Source: Gene Ontology annotations
Aspect: molecular function
Evidence codes: IEA electronic annotation

Binding to and delivering metal ions to a target protein, driven by ATP hydrolysis.

Genes annotated directly (3):
- B9J08_002395: enables, IEA
- B9J08_003326: enables, IEA
- B9J08_004610: enables, IEA

Identifier: GO:0140663
Synonyms: ATP-dependent FeS carrier activity
Parent terms: is a metallochaperone activity; is a ATP-dependent activity
